# CSNK1A1L (casein kinase 1 alpha 1 like)

Organism: Homo sapiens
Source: KEA3, PhosD.All library
Content: substrates predicted by PhosD

Predicted substrates (5):
- ARRB2 (arrestin beta 2)
- JAM2 (junctional adhesion molecule 2)
- NFAT5 (nuclear factor of activated T cells 5)
- PLCG1 (phospholipase C gamma 1)
- TBC1D4 (TBC1 domain family member 4)
